Golgi to plasma membrane protein transport
Macaca mulatta, Gene Ontology annotations

The directed movement of proteins from the Golgi to the plasma membrane in transport vesicles that move from the trans-Golgi network to the plasma membrane. Golgi to plasma membrane transport precedes exocytosis.

Identifier: GO:0043001
Parent terms: is a Golgi to plasma membrane transport; is a protein transport; is a establishment of protein localization to plasma membrane; is a protein localization to plasma membrane
Aspect: biological process
Evidence codes: IBA biological aspect of ancestor; IEA electronic annotation

Genes annotated directly (4):
- BLZF1 (basic leucine zipper nuclear factor 1): involved in, IEA; IBA
- GOLPH3 (golgi phosphoprotein 3): involved in, IBA; IEA
- RAB31 (RAB31, member RAS oncogene family): involved in, IBA; IEA
- RAB34 (RAB34, member RAS oncogene family): involved in, IBA; IEA

Genes annotated directly: involved in, IEA (9):
ANK3, GGA1, GGA2, GGA3, GOLGA4, OPTN, RAB11FIP3, RAB26, SPTBN1

Genes annotated directly: involved in, IBA (9):
VAMP7 VAMP5 NSF PHAF1 SYS1 ARFRP1 GOLGA7 GOLPH3L PREPL
